Set: spleen
Species: Homo sapiens
Database: Harmonizome dataset HPA Tissue Gene Expression Profiles
Description: A highly vascular ductless organ that is located in the left abdominal region near the stomach or intestine of most vertebrates and is concerned with final destruction of red blood cells, filtration and storage of blood, and production of lymphocytes. (BRENDA Tissue and Enzyme Source Ontology, BTO_0001281)
Set type: tissue
Association: gene-tissue associations by differential expression of gene across tissues
Measurement: gene expression by RNA-seq

High expression (1658):
SPATA13, NOX5, NOS3, FAM9C, HOMER3, CCM2L, SLC9A5, OTOA, EXOC3L1, CABP4, AP2A2, MCOLN1, STAB2, ENGASE, IL34, OR1L8, OGFR, SPIC, KIF17, KAZN, PDLIM2, DLL1, SCARF1, CD320, HMG20A,
RBCK1, EP400P1, PPP1R35, FHOD1, TMEM175, SCN11A, ITGAD, KLRF1, KLRD1, CAPN10, PNKP, HYAL2, CTBP1, GSDMD, GDPD5, MS4A7, PPM1N, PRR34, ARFRP1, HMOX1, ARVCF, DHX58, NOC4L, LENG1, AMDHD2,
PDE2A, ABTB1, VCAM1, CEP131, NPY1R, NCR1, CD160, GPR88, ZNF646, FRZB, TKTL2, ZDHHC8, CHRM4, CD8A, FCRL6, ZNF467, MAFB, ACKR5, JDP2, KIR2DL3, FAAP100, WDR24, IL18BP, RIPOR1, SH2D1B,
MIDEAS, P2RY6, ATP13A1, TAOK2, APLNR, RFX1, PEAK1, C1QC, PPP1R9B, NDST2, EGLN2, ABI3, TMEM26, MAEA, HBCBP, CSNK1G2, ZDHHC24, FLYWCH2, TAPBP, RAB24, PPT1, TRIM56, DPEP3, CD244, PITPNM3,
TLX1, FZD8, SHANK3, DENND4B, NPY5R, TMUB2, STRN4, PLEKHO2, FES, RPGRIP1, ZBTB48, MYCT1, EMID1, RNF44, F2R, RNASET2, GPR152, CD5L, CLEC3B, ZNF500, CD300A, CHST12, VMO1, TAF1C, TM4SF18,
KMT2B, RGL2, KIR3DL2, WDR81, IRF9, PKN1, RNF31, ICAM2, SH3BP2, UNKL, CHERP, LIPA, YPEL3, AKAP17A, SEMA3D, CALHM6, TIGD5, TREML4, PRF1, AURKC, RBM42, FGD2, LRCH4, ADA2, ACCS,
SARM1, PLEKHG1, TPP1, C10orf105, BTN3A2, CHST7, SIGLEC14, KLRC4, XAF1, OSBPL5, TSPEAR-AS2, CD226, CCDC62, FLYWCH1, PAXX, TRAPPC3L, SSBP4, FLI1, SNX8, PCDH17, ZNF707, CACTIN, CTNNBL1, GIMAP1, NTN4,
GAB3, FCGR3A, LENG8, TRIM69, YJU2B, TEPSIN, NUP214, PRR5, PROCA1, SIPA1, CCDC22, PRR12, SPATA2, VPS13C, CHODL, C5AR2, CMTM2, IKBKG, CRIPTO, SUGP1, P2RY13, NETO2, TUBGCP6, BTN3A1, PNPLA6,
SP2, ZBTB46, MYO9B, ZCCHC3, IFFO1, CXCL6, CBFA2T3, E4F1, MXD4, NR5A1, ARHGEF18, KAZALD1, SAMD9L, MIER2, MIR3667HG, MGAT1, CNPY3, ADAR, GPAT2, LAG3, INTS15, LGALS8, BORCS6, RGL1, LINGO3,
OLFML2A, INPP5E, RAPGEF5, LRTM1, POLM, HEXD, ZMIZ2, CEP250, KCNB2, UNC13A, TAFAZZIN, PTPN23, WDR86, XPO6, CFAP91, PDE6G, LRRC25, STAT2, ZNF160, FGL2, ADRA1B, TMEM259, ZNF341, PSTPIP2, NDST3,
GIMAP8, RUFY4, HLA-E, STAB1, GFRA2, CTU1, HCG27, FAM43A, LILRB5, ZNF347, BRICD5, KIR2DL4, RUFY1, PRICKLE4, RASIP1, RAB11FIP5, CSF1R, PLCB2, REXO1, C1QB, CLCN7, ALDH16A1, ARRDC5, CNOT3, ANKDD1A,
MPEG1, PKD2L1, ARAP1, RENBP, CFP, C1QA, HSPA12B, TBXAS1, SRCAP, MX1, CPVL, ODF2L, CCS, IFIT3, MAMDC4, TLNRD1, ABCA7, C16orf86, PCSK6, PELO, ATG16L2, MS4A14, ARHGAP17, IFI44, CDH4,
ARHGEF40, KLRK1, LINC02908, UBE2L6, FCGR3B, MAP4K2, SH2D3C, MGRN1, ITGAX, TMTC1, LILRA1, CLLU1, ZKSCAN4, FGD5, GSAP, TRIM65, ANAPC2, TULP2, TBC1D9, DHX34, CLK2, DNHD1, PTCRA, ZNF775, CD33,
HELZ2, KLRC1, KIR3DL1, MTA1, PLK2, PPP1R3G, ARFGAP1, IFI35, PEAK3, BTN3A3, PTPRCAP, AHRR, PARP10, SART1, HLA-F, GGA1, AHSA2P, ARHGAP45, SIGLEC7, PBX2, INTS1, MAP3K11, TYK2, TELO2, ENTR1,
SAFB, APBA3, TSSC4, LDLRAP1, CDCP2, OXLD1, UVSSA, S1PR4, ARHGEF1, KLRC3, SIPA1L1, EXD3, MADCAM1, FLT4, SIGIRR, AFAP1L2, SDR39U1, AIF1, TOP3B, APOL3, SLC38A10, ANKRD33B, IL2RB, SWSAP1, LRFN1,
PRR14, DIP2A, UAP1L1, DPEP2, RPS6KA4, SNAPC4, PHOSPHO1, AIF1L, ABCG1, CEPT1, RGS18, IFI44L, OSGEP, NPEPL1, SLC9C2, TRMT2A, RIN3, PTGER1, TUBB1, PGLS, EOMES, ARHGAP4, PWWP2B, TMC6, TCHH,
ZNF276, SAP25, PHRF1, RGS19, IGSF6, PARP14, CMKLR1, GLI4, ACR, HDAC10, WSCD1, CLEC9A, AP5Z1, FRAT1, EXOC3L2, CCDC154, CLEC4F, CTC1, P2RX5-TAX1BP3, TRIM17, RAB4B, KLRC4-KLRK1, PDCD1LG2, IGF2R, PATL2,
IRF3, RTEL1-TNFRSF6B, SGSH, CETP, LILRB1, MEFV, GNB1L, P2RY11, ABHD17A, UCKL1, CCL14, ADGRE1, MATK, CARS2, FAM110B, FAM193B, CD4, SLFN12L, ZNF319, IGSF21, ROBO4, DPP7, GALNTL6, NEURL4, C1orf54,
CARD9, UCN, PRR5L, TGFB1, NADK, KLRC2, ANGEL1, IL10RA, NIBAN3, ZNF746, DELE1, SEMA7A, XCL1, FAM117A, KIF26A, MYO1F, TLR4, SNRNP70, STX4, ANGEL2, IRF5, UBN1, PLEKHG5, LST1, AOAH,
SH2B3, UBASH3B, LTB, FAM178B, MED15, GDPD2, FDXR, EML3, CARINH, MERTK, CD163L1, RNF213, TBX21, TBC1D9B, RHBDF2, BRAT1, FAM124A, SHFL, SLX9, PHF12, PADI4, PREX1, MICALL2, BRD4, CD72,
B3GALT6, TPO, PWP2, ADAP2, IFIT2, GTPBP1, TIPE2, AKNA, PRKD2, SLITRK2, MLLT6, MYH9, LILRA2, MBD6, ATG2A, CHST15, REM2, KLRG1, TMPRSS9, FLII, GZMM, PIK3R6, NAIP, UBE2J2, CPLX3,
UPF1, NOTCH1, SF3A1, ZNF865, DNASE1L3, PHF11, KANK3, ACRBP, HAUS7, SLC12A9, PAK2, ADCY7, ADGRB1, OAS3, CHKB, SLFN12, ZBTB37, IRF7, EPHA8, XCL2, TMC8, HAGHL, ITIH3, RNF126, RASGRP2,
LYL1, TYMP, PILRB, MGAT5B, PPP1R12C, TBXA2R, GPX1, MEPCE, SF3A2, FLT3LG, GIGYF1, DOCK10, VMAC, PPM1F, HSPBAP1, TPH2, GIMAP6, ADRA2B, TRIM22, STK11, EHBP1L1, RIMBP3, NUDCD2, SH2B1, SH3TC1,
IKBKB, TMEM140, ZNF394, TNFRSF13C, ZBTB17, PALD1, CRABP1, ST20, CEACAM4, TCHP, BLVRA, ITGA1, SP140L, COL20A1, ZNF530, POLRMT, PCNX3, PANK4, MIIP, PPBP, CORO7, CD200R1, MAU2, STX16-NPEPL1, STK32C,
TNFRSF25, IQSEC1, MED28, FGD3, ITGAL, GIT2, EXOSC6, QTRT2, ATP13A2, GRAPL, ADM5, PF4, PSTPIP1, ZNF224, CASKIN2, LPCAT1, CTSW, SYMPK, KIR3DX1, WHAMM, INPP4A, RASSF1, NOL9, PCED1A, GHDC,
SIGLEC5, RTN4R, TNFAIP1, RIMBP3C, S100Z, CHST2, ABLIM2, P2RX6, BATF3, RBM12B-AS1, BAZ2A, MBD1, PSMB9, MAN2B1, TMEM268, ASB9, GIMAP2, GNGT2, TMEM121, FKBP15, FCER2, FAM187B, SLC15A3, CNR2, RFPL4AL1,
POMK, CARD8, PARVG, HS3ST4, PARP15, KIF19, NELFB, OR52N4, SLC44A2, C1QTNF1-AS1, FLT3, ACTR1B, FGR, RFPL4A, H2AB3, SIGLEC10, BATF2, EHMT1, NLRC5, REX1BD, SEMA6B, SIGLEC11, PPP6R2, RIMBP3B, SDC3,
GTPBP3, TCIRG1, PVRIG, LMAN1L, H3C13, WDR37, PAXIP1-AS2, RHOT2, DRICH1, PTGDR, ZNF76, SIGLEC9, FAM153A, SCIMP, FSCN1, EVA1B, SAMD3, KLHDC4, ZNF266, ZNF783, ANKZF1, JADE2, RNF166, TRIOBP, IFIT5,
FAM111A, DGKE, ADAM8, SH3BP5L, GAA, NDST1, FAM110A, VSIR, BTN2A1, NUTM2G, KRI1, RAG1, AKIRIN2, PCDH12, CRHBP, MYPOP, CXCL1, PAOX, LILRB3, SNTG1, GMIP, TSPAN32, H3-7, TFAP4, HIF3A,
ZNF366, YPEL1, CCDC178, CD300LF, LIMD2, MMP25, MAP3K15, TIGD3, MIB2, SRRM2, AKAP8L, MX2, LYN, C19orf38, C12orf42, KDM4B, RGS14, WIZ, KCNJ5, ATP8B3, FAM153B, CCDC88B, HS3ST3A1, DOK2, PGLYRP1,
CBX4, GRAP, TRADD, PRMT2IP, NCK2, C2CD2, ERCC5, CCN2, FBXO46, P2RX5, ATXN2L, WDR11, DNLZ, LTO1, GH1, HK3, ZMYND15, C8orf58, WHRN, DOCK5, UBA7, CCL5, HYAL1, RUBCN, NUDT18,
FTCDNL1, DSCAM, ABHD6, BTBD2, UNC93B1, CLIC2, AJM1, FCRL1, APBA2, WSB1, TRIM11, SLC25A45, SLC66A3, FOXD4L3, UMODL1-AS1, IER5, SHKBP1, M6PR, RSAD1, FAM153CP, CTDP1, GRIPAP1, AP3D1, MCTP2, GNLY,
STARD3, SIN3B, OPRL1, LILRA4, MYO7A, IL24, NME3, TOR2A, GTF2E1, SLU7, FRMD4A, CDC37, LRFN2, TBR1, ZNF80, CLEC4E, HLA-DOA, NKX2-3, ERICH1, PIGG, TNFRSF14, ATOSB, TCF25, SP110, FAM209A,
NUP42, PPAN, UNC13D, MPP4, FNBP4, GZMH, CCDC61, BTNL9, DEDD2, CXCR1, ZC3H18, CIITA, MED16, TRAPPC14, UBE2G2, PACS2, CYBA, ASAP1, SETX, RAB20, ARHGAP28, FCRL3, FRMD4B, HCST, FGFBP2,
FCMR, TAF1L, FRMD8, ZNF624, WNT6, SIGLEC12, TRIM38, GIMAP4, STK10, AGER, ART4, TFEB, THBD, NOD1, RAB11B, SPNS1, CLASRP, C1orf162, CHST13, RAB35, FBRS, PARP9, PIDD1, SLFN14, ARRB1,
ADGRE2, CRTC2, MAML2, CAMKK2, ZNF671, GIMAP7, SMG9, CRYGN, MEN1, NT5DC4, PTX4, TTC24, INPPL1, SYN3, CD7, USF1, RABEP2, VCPIP1, ORAI2, TAB1, RAB37, TBC1D10C, STK11IP, MAN2C1, PNMA5,
NRROS, CCAR2, CXCR5, ISG15, SPG7, CRIPAK, SPI1, KIRREL3, CBLN3, BLVRB, ADRM1, ARHGAP25, CSF1, C11orf87, TSSK4, KCNT1, ZNF580, MEST, MNDA, TAF10, PSAP, TRMT1, PRR29, OVCH1, HLA-DPB1,
LILRB2, OGT, IGFLR1, PLD3, TSPAN4, RASGRP4, PILRA, SELPLG, CHID1, STX16, THEMIS2, ZGLP1, BLK, CMTR1, RAD51D, PRCD, CPPED1, UTP3, NR1H2, NDOR1, H2AB2, RNF149, PTPN6, GPR55, TYROBP,
NKG7, IFNGR1, DPP9, FUT7, SPSB3, SH2B2, RAVER1, HERC1, ZNF652, TDRD10, EBI3, TEK, MS4A3, EXOC3, MAP2K7, SHE, MAD1L1, NAGK, TNFRSF13B, PF4V1, CD79B, PAPLN, MED12, SLC7A6OS, ZNF362,
PSMB10, CLECL1, MDS2, RASAL3, NFAM1, TAS2R10, TLN1, CMTM1, LEMD2, TRIM52, ARPC1B, H1-10, SLC35G5, PYHIN1, ACAP1, NCR3, MAN2A2, FCHSD1, ERG, FASLG, STON2, ADGRL4, PIK3CD, PIWIL1, CCDC85B,
CST7, CD68, FCRLA, CCDC38, PDZD4, UNC119, MAPK8IP3, RAI1, KRT36, KIR2DL1, GABBR1, SEMA4C, FCRL2, MRPL38, IFI27, MLKL, WDFY4, DPP8, GIMAP5, BRD3, UNK, PIK3R5, INSR, SWAP70, RNF111,
LY96, TIPE1, ZNF324B, SFI1, PLVAP, HCK, PRR22, ZNFX1, APOBEC3D, TLR8, CXCR2, PRAM1, LMBR1L, CFAP97D1, USP18, HCLS1, MS4A1, MNT, CUL9, DRAP1, ZNF837, UBE2Q1, DOK1, CARMIL2, XCR1,
IDUA, TRIR, MED26, CASP16P, CD19, MTHFR, PUS1, BOD1L1, DOCK8, TOGARAM2, RSAD2, CARD11, TRIM34, RNASE3, NKD2, ANKRD13D, GSDMC, CLEC17A, RHOG, DLGAP3, HCFC1, POLE, ITGB7, PLD4, MAST3,
CYTH4, TMEM187, AIP, FAM186A, SRGAP2, AHDC1, SETDB1, ZNF830, AZU1, CCND3, SKIC2, APOBR, S1PR5, ING1, ZNF787, NUDT22, SLC2A6, HSFX2, TRMU, FAM209B, SON, PHYKPL, BANK1, GDF3, CDKN1B,
GPR31, TIMM10B, LINS1, CXCL12, ORMDL1, ARHGAP30, RPUSD1, MAP4K1, ZNF598, CD74, ARK2C, SETD1B, RUNX3, ECEL1, RNPEPL1, IFIH1, TSC22D4, MUS81, PLEKHO1, RETREG3, PELP1, AP5B1, PRTN3, WAS, HECA,
GCNA, POFUT4, FKSG49, CSK, STAT1, ATM, U2AF1L4, C11orf21, HVCN1, WDR53, PRR33, FAAP20, ESS2, NTF3, TBC1D10B, CR2, TBC1D25, POU4F3, STRIP1, BTK, BLOC1S3, CIC, FOXD4L1, KLHL36, FOXRED2,
NOSIP, PIMREG, PTPRB, ZNF154, IL12RB1, BMI1, COMMD5, SLAMF6, BAG6, MBD3, GZMK, LRRC14, CCM2, PPP2R5B, SIGLEC8, IL16, TLR10, ERCC3, DEFA3, ZAP70, PSD4, ADAD2, CROCC, FAM229A, RELL2,
SDK1, PLCXD1, ABCA2, FGF17, TRAF3IP3, PISD, NFATC3, ZNF764, APBB1IP, CXCL13, LY86, CNTFR, CHRNA4, ZNF687, PCF11, MCF2L2, LRRC37A2, FYB1, TP53I13, B3GAT3, RAPH1, PAX5, FHIP2B, CCL16, CAPN15,
SELL, FXYD7, TNFRSF1B, FCGRT, CRTAM, USP20, SLC25A53, PHF2, MAP3K10, GPSM3, CC2D1B, SLC8B1, GARRE1, CPSF1, FAM91A1, LZTR1, PRPF38B, A1BG, LILRA6, PTEN, SUN2, HLA-B, RIPOR2, CENATAC, TCF21,
SMCR8, ARGLU1, CDC7, CPA5, C6orf62, TNFAIP2, NFE2, ZNF121, SP140, ADAT1, TTYH3, ATP10D, IKZF3, C1orf159, RAB3IL1, RBP7, SLC26A11, ZNF747, FGF20, UBALD1, DYSF, TDRD1, BIN2, MYO1G, INO80E,
HMCN1, FERMT3, BCAR1, SP100, TAP1, SOWAHD, LYAR, BRF1, PRSS57, SNRK, QSOX2, DUS2, ZNF548, GZMA, DCANP1, TCL1A, PI4KA, CD1D, DBNL, TFPT, ITIH1, CFAP410, XAB2, TXNIP, METTL21A,
CCDC82, DNAH8, CKLF-CMTM1, FNBP1, ITGA4, FOXD4L6, INPP5D, PRICKLE1, ARL4C, CDC42SE1, CR1, NAA40, ZNF839, ZNF142, TLR9, HLA-DQA2, CD84, STMN3, ETS1, TUBB4A, SLC40A1, ZNF710, NDST4, H1-7, MAP3K1,
POLG2, CD37, MDFIC, ARL11, IRF8, HLA-DOB, POU2F2, MPIG6B, VPREB3, CEMP1, EPX, PPP6R1, EVI2B, IL18RAP, HSFX1, CLK3, SEC31B, TRIM25, KLHL17, EVL, LCP2, SLC11A1, WNT9B, MAP3K3, TJAP1,
L3MBTL3, TNFRSF10C, SHISAL2A, ST3GAL2, RFPL3S, ZGPAT, STIM2, ANXA2R, ICAM3, ETS2, CIT, RELT, DDX51, MFNG, CLEC12A, CHKB-CPT1B, ZNF284, NGFR, DOK3, IRAK3, ZNF831, VENTX, KLHL14, DTX1, RTEL1,
SYNE1, PAN3, IRF2, GPR174, WASH4P, NLRC4, SBNO2, PLXNB2, H2BC18, SLC75A1, CD300C, ARID1A, NCF1, GCA, JAML, FCSK, GPR17, DEFA1, MARK3, ISG20, SSTR2, CSMD3, DXO, FMNL1, HNRNPH1,
COTL1, OBSCN-AS1, NR1H3, FCRL5, AXL, UCP3, OR2A42, NMUR1, TEX29, AKAP8, CD247, TAC1, SRMS, AMHR2, AGAP6, SIRT6, CD180, AXIN1, NTHL1, FAM53B, VNN2, HCAR3, SLC12A7, NECAP2, ADGRE5,
CD48, SAFB2, TAP2, DEFA1B, TRIM41, DOCK8-AS1, AMPD2, DCLRE1C, TLR6, CD79A, TBC1D10A, NFKBIE, ZNF490, SPG11, SMAP2, TUBGCP2, ARRB2, GATAD2A, RPL28, TRAF2, CABIN1, TRIM21, ST6GALNAC4, MZF1, TLR1,
USF2, GRK2, ZNF318, CD52, ARHGAP9, NLRP12, NRGN, TRPV2, CAMTA2, PLCG2, MRI1, SHARPIN, SPATC1L, CARD16, CDKN2A, SLC45A3, GMFG, SCNM1, LY9, S1PR1, RPS28, ZNF234, RBL2, ARHGAP29, EGFL7,
ITGB2, BTLA, DAXX, MFSD12, SNAP23, CASS4, SPATC1, MBD4, ZNF169, ROBO3, COLGALT1, KCNJ10, IFNAR2, SNTG2, KDM4E, ZNF763, TUT1, VAV1, RNF114, SCAP, TREX2, NMI, LINC01547, SIT1, SLC9A8,
SYNRG, TIGIT, IL15, RINL, IRF2BP1, BRD1, ZSWIM8, NUDT17, AIM2, CPNE1, SAMHD1, CD163, SNX20, RAC2, GABRB2, FXYD5, RAB39A, KLHDC7B, CD300LB, FBXO41, RBM14-RBM4, NCKAP1L, SASH3, UTRN, CXXC1,
NRL, IL17RA, C1orf220, CRYGS, SPSB4, SMCO3, ADGRE3, LOXL3, RBM10, CELF1, LILRA5, CLEC4C, SMOC1, MKNK1, UBTF, USP15, GRK3, LAT, MYRIP, ZFC3H1, CCNQ, R3HDM4, RNF135, DEF6, LINC02915,
ZBTB49, EFHD2, CREBZF, CX3CR1, LYST, ZMYM6, NELFA, HLA-C, SLC49A3, TCOF1, GBP4, CXCR3, HESX1, BEND2, OAS2, AGO1, GP1BA, UCP2, EFCAB13, HIC2, VSTM2L, NTN3, CLEC7A, SH2D1A, WIPF1,
CERKL, TCEANC, CIMAP1D, ZC3H3, CCDC88C, PRKCB, HSPA6, GBP5, APOBEC3A, ZBTB40, POM121, TBC1D22A, GRM3, TREX1, GPR132, FCHO1, IL32, ITGA9, LSP1, LAMTOR4, MPHOSPH8, KLF1, DHX38, IKBKE-AS1, SFMBT2,
H2AC18, FOXK1, TXK, DUSP7, RTN1, P2RY8, LCK, VARS2, LIMK1, MYBBP1A, GTPBP6, RFX5, CDH15, POLG, OTUD5, WASHC4, IL12B, ADRA1D, MYBL1, U2AF2, VHL, SH2D2A, HECW2, ZNF460, ZNF792,
IL27RA, RBP5, CASP8, SFTA3, KLF16, JAK3, CD22, DTX3L, PDCD1, LIMD1, HPS3, LAIR2, IL25, ZNF589, CEACAM8, NUP88, CDH11, MTG1, HELB, NKX3-2, NPB, BCAS4, PEX16, ELL, TMSB4X,
MDM4, RNF144A, DYNLT2, CLEC4D, TMEM156, GNAI2, DNAH1, H2AC19, EML2-AS1, MUTYH, PLEKHA2, JARID2, SAMD11, STAP1, HSD17B6, GPCPD1, SLC26A8, DCAF12L1, AP4B1, LPAR2, NAGPA, DHX30, MSL3, NT5C, ELK4,
GPATCH3, CHTF18, ZNF549, CLEC2D, TTC32, PPWD1, ENG, OTOF

Low expression (592):
MB, GLRB, GCAT, PPL, DEFB1, SLC2A4, CMA1, CYP3A7, ARSL, MEDAG, OSBP, SLC19A2, VWA5B2, ZNRF1, MLXIPL, LARP1B, STEAP3, ACE2, DSC3, LGR5, NEURL1B, NDUFAF2, WFDC3, L2HGDH, RAET1G,
C6orf141, RNF182, TNNI1, TYRP1, PENK, XK, AZGP1, OSCP1, DPCD, STYXL2, IL20RA, PRDX2, PRSS3, IGFN1, SYT4, AGT, PHLPP1, ASB4, GREB1, LNX1, IGSF1, SELE, BHLHE40, TMEM126A, MGST1,
TTLL6, ELOVL2, TUBB4B, KCNE2, NOMO3, HIGD1B, TUFT1, CCDC169, RTL9, TBX18, RBP4, PPP1R1A, TRIM55, RASD2, TRPV6, SLC17A7, FAF1, TXNL1, B3GNT5, SLC19A3, PERP, RIPK4, NDUFS5, RAB2A, ITGB8,
OSR2, DYDC2, FGF10, ECM2, TPD52L1, DCN, TNNI3, FAM162B, FST, LGI1, SCGN, PRSS12, GCSH, KBTBD12, FMO1, DEPDC7, NTN1, AKR1C2, DMD, TJP2, GGT6, NOMO1, CDH10, KRT15, IL22RA1,
MPP7, UBXN10, LAMA4, IRX3, RET, C1orf226, ALG1L1P, CEACAM7, CX3CL1, LRRTM1, HGFAC, UAP1, STK32B, PRSS8, H1-0, DSG2, LRRC28, SCAND3, AKR1C4, NET1, PCDH19, CACNG4, TTPA, MYOM3, SH2D6,
NUDT15, MRPS17, ULBP1, LMX1B, CRLS1, KBTBD4, MSI1, EFNB3, CYB5D1, SIX2, OLA1, ASAH2, C6, TP53INP2, FOXC1, MT1X, SPSB1, MOV10L1, LMOD2, LONRF3, PGM1, ADAMTS18, EPB41L4B, MLPH, RAD23B,
ALDH1L1, RALGAPA2, TWIST1, PSMB7, NEGR1, CFAP300, AHCY, NOMO2, KCNK2, PDPN, PCDH1, SIX1, NHSL3, AKR1C3, MAB21L2, SH3GL3, ST8SIA5, CTH, ERBB3, PMM1, TRIM16L, GJA1, DRD2, ALG9, USP31,
TMEM59L, SYBU, CIDEA, MMUT, SH3RF2, FNBP1L, HSPA4L, COLEC12, SOCS6, EI24, SLC25A10, ENTPD2, RGS22, ESYT3, ASAH2B, IL1RAPL1, SGMS2, AKR1C1, SIL1, SLC30A2, DCBLD2, TRIAP1, CASKIN1, ACADL, SOHLH2,
HMGCS2, TUBB2A, PTS, NAA20, HPGDS, NUAK1, CUX1, ZDHHC9, ANGPT2, PLEKHA5, LRP1B, OTC, KHDRBS3, C3, RHCG, MRPL45, CKMT1B, MESP2, PTPN3, GCG, STXBP6, SCN4B, HDLBP, BDKRB2, GYG2,
HBS1L, GABARAPL3, IMMP1L, SLITRK3, C2orf72, DNAI1, ZNF774, PSMB5, TSPAN8, TCF15, FKBP4, EPB41L5, PLA2G2A, EPN3, TUBB2B, TMBIM1, NAXE, MSANTD3, EMX2, CYB5R2, NAV2, CNTN6, SPINK5, EDN2, ASAP2,
KLB, UNC5A, KANK1, PKP1, UBXN2A, RBFOX1, CLSTN2, ABTB2, GABRP, RWDD4, EBF3, FDFT1, TMC1, WDR31, CDH18, RAPGEF4, PRXL2A, KLK11, TST, ASAP3, SULT1E1, CKMT1A, PDZD8, FOXP2, RHOV,
USP2, C6orf132, PC, SRPX, GFRA3, CHP2, SIX4, SUCLG1, RNF128, RAC3, CHRM2, ATP9A, SLC22A5, DACH2, MRPL21, EFNA1, MATCAP2, FAP, MAOB, VIT, LRATD1, TMED2, DDX1, ADAMTS16, ARHGEF37,
FOXF2, VWA8, SMIM13, DCTN4, NQO2, JCAD, HOXD10, NEBL, LY6H, NCS1, BMPR1A, APOD, SCIN, MLIP, SLC25A3, EMC7, CES3, PTP4A1, SEC14L2, HINT3, SPA17, DIPK2B, ADGRA3, PHGDH, GLT8D2,
NOS1, USO1, SHISA6, MAST2, GTF2IRD1, DPT, DMBT1, MID1, LRRN4CL, CACNA1H, SEMA5B, CYP4X1, GJB1, MYOC, GPRIN2, KLK13, PTGR1, STC1, VKORC1L1, COPS2, TRAP1, CMYA5, CFAP68, PTPRQ, FRMPD4,
KCTD8, ACOT11, FXYD3, ALPK3, GPR37L1, MRPL27, GLYAT, STRAP, AGMO, TMOD1, SLIRP, LMO7DN, BKGD, GFPT2, CA3, ALAD, CGNL1, KLF5, FAM241B, FBXO25, ANO10, NR5A2, SELENOI, A2ML1, TRIM16,
SELENOK, OVOL2, PARD3, SGIP1, CDK15, JAM2, YBX2, BTC, LNPK, MMRN1, SLC35E1, PGCKA1, DAG1, CMTM8, MXI1, VAT1L, ATP5PD, MTX2, SLC18A2, CFAP276, ARHGEF4, TATDN1, TMEM242, GAL, KCNJ13,
BMP5, THOC7, LDHD, ALDH7A1, ACSM2B, SNAP25, NDUFB9, CILP, MNAT1, DYNLT5, HAS2, ACTR3B, PYCR1, SLC30A10, GGCT, ACTR3C, PLS1, TAFA3, FGFR2, GGTLC3, LRIG1, TMEM117, FOCAD, SCGB1D2, ZNF214,
PSMD8, HPR, LAMB3, HMGCLL1, PPP2R1B, DACT2, LHX6, MRTFB, HILPDA, POSTN, MRPL37, SLC52A3, RNF152, PSORS1C2, CST1, PRDM6, PGRMC2, AKR1B15, SBDS, CELSR2, TLCD4, B4GALT2, ERICH2, CBLN4, RGPD4,
NEDD4L, MAOA, BCKDHB, ARSJ, CFAP263, REEP2, CDKN1A, MGST3, LUM, CA10, FMO3, TIMM23B, SLC47A2, TIMM23, TLL1, DEUP1, RPP38-DT, TMEM253, TMEM74, INHBB, ZC3H14, SVIL, PLAT, MAL2, RAB1A,
LRP6, FILIP1, SELP, KCNK1, GJC1, FAM227A, NCKAP1, SPMAP2L, AFG3L2, TACC2, THBS4, SOX9, HUNK, PPME1, ACADSB, FAM27D1, CKB, DMGDH, TMEM125, DRC8, C8orf44-SGK3, SBK3, ART5, ABCB6, TOB1,
TMEM158, STAU1, CSPG5, RND2, DHRS11, TMEM135, PWWP3B, KIAA1671, APOOL, NMNAT2, SLCO1C1, CCDC47, IGSF3, DLX3, PPP2R2A, FANK1, SERTAD4, COBL, MCAT, TTC39A, CYSTM1, PABPC4L, FGGY, PDHX, VSTM5,
ATPAF1, KIF13A, MRPS22, DGKB, GPHN, ATF4, MYT1L, SLC2A12, TMEM63B, GADD45G, HSF4, CD59, PTCHD4, PALM3, MT1A, TRAF3IP2, HTR2A, PPIC, FAM174B, DIXDC1, BHMT2, IL17D, ELOVL6, ALAS1, MOCS1,
PDXK, THRSP, CFAP57, SPATA17, MLF1, OSR1, IL13, ASS1, MORN2, FNDC5, UCHL1, SLC1A1, FITM2, MOCS2, ATP7B, CMTM4, DHRS7B, MYH14, PKP4, ATP5MK, GPRC5A, ISOC1, MATN2, ENTREP1, UGT2B7,
KIF24, GRIN2A, SACK1F, UBBP4, LAMA3, LGALSL, COL5A3, NECTIN4, ST8SIA2, FZD10, UNC79, PLPPR1, PTGIS, F3, RTN3, LINC03040, SLC6A7
